# UBP1 (upstream binding protein 1)

Organism: Homo sapiens
Source: ChEA3 tissue library, circulatory
Content: genes co-expressed with the factor in samples of this tissue

Co-expressed genes (300):
TGOLN2, EIF4G3, SEC63, SMG7, CHAMP1, GPR107, ACTR2, MED14, YLPM1, HGSNAT, HNRNPUL2, MED1, GNAQ, TARDBP, RERE, PDIA3, DDX42, TAF15, IPO8, E2F3, ARCN1, SEPTIN2, SKI, UBE2K, TPM4,
ZNF137P, NUS1, SRCAP, TRIM44, UBAP2L, HNRNPD, TMTC2, MARCHF5, MSL1, RAB10, PPP2CB, EIF2AK1, CTDSP2, TFCP2, ACVR1, API5, R3HDM1, PPP3R1, USP14, MDC1, MRFAP1, TOP1, ILRUN, HS2ST1, HDAC2,
GPRC5B, POLR2A, TSLIG3B, ZNF664, HNRNPA3, MAML1, YY2, MBTPS2, POGLUT3, PROSER1, VAPB, STK38, ERLIN1, NRDC, DAG1, EIF3A, FAM168B, COPS2, PARVA, FAM120A, PNMA1, ITSN1, ZC3H7A, RAB1A, CMTM6,
VANGL2, PACS1, CREB3L2, HSP90B1, TEX261, ATN1, FUBP3, AIDA, SEPTIN4, TIMP2, PSMC1P1, MCU, AC074141.1, BCL9, GANAB, DPYSL3, PAK2, DYNC1LI2, RAB7A, HNRNPUL2-BSCL2, CTD-3214H19.4, ZFHX4, RPRD2, HEG1, PCBP1,
SEPHS2, EIF3EP1, ZC3H13, GNB1, NCOA7, LARP1, EP400, CNOT6LP1, CNOT6, ZNF318, SYNCRIP, PIP5K1A, BCL9L, AGPS, SRP72, UBQLN1, SRP68, CPSF7, CDK2AP1, SEC23IP, PCNP, CDC16, ANP32B, HNRNPUL1, ARF3,
STAT1, RB1, YWHAZ, GSK3B, YWHAG, RBM18, DDX1, HNRNPM, CST1, HNRNPA1P59, MACIR, SELENOF, HNRNPA2B1, LGMNP1, ERC1, METAP1, POM121, KDM2A, SETD1B, NLN, PRPS1P2, CBX1, PABIR2, SRF, OR7E7P,
FRG1BP, STX16, NFIX, EIF3J, SEPTIN11, PTPN11, SPMIP4, KRT18P34, HNRNPH3, ARHGAP42, ATP1A1, RAB14, HSPA5, DVL3, TRAM1, MCCC2, ZFPM2, EXTL2, SLC7A1, EPB41L2, RIMOC1, PRRC2A, EIF4G2, TMEM131, MYH10,
GALNT7, SCARB2, ATXN10, CASC3, OSGIN2, KLHL5, CDC27, PJVK, ZMIZ1, AP2B1, CCNYL1, KDM4D, RP11-326C3.16, YTHDF3, HSPE1-MOB4, MARF1, POM121C, PSME3, RCN2, GTF2IP4, DNAJB11, RP11-48O20.5, GORASP2, EFNB3, SEC61A1,
FAM106C, MYD88, ABHD17C, PARP2, TMEM87B, GPHN, TNRC18, AMHR2, MT-ND4, TFDP1, MORF4L1, NUDT12, SEC24D, DENR, FAM91A3P, WASF1, KPNA3, TMEM214, BMPER, JRKL, WDR82, CRTAP, UBAP1, HERC3, ZNF827,
HNRNPA3P12, CACNA2D3, ZNF300, RCBTB1, C2orf66, MTCYBP18, MT-CO1, RAD23B, PPM1H, AEBP1, RP11-371A22.1, BACE1, CCDC47, LL0XNC01-116E7.1, CTD-2021A8.2, MLLT1, KHSRPP1, SYTL5, HSP90AA1, PCDHB6, PIGW, SETP3, ZBTB26, CLCN5, LHFPL2,
PLBD2, UBE2H, GLI3, RP11-536P16.5, B4GALT1, ZFAND3, RFX7, CMAS, AHCYL1, SALL2, SRRM2, CGGBP1, SAFB, RP11-686D22.3, BAZ2A, ELMOD1, YME1L1, ENTPD5, NOLC1, NXPE3, RPS10-NUDT3, SKA2, BRPF3, CREBBP, SLAIN2,
NUCLEOLIN, ZNF488, EIF4G1, LSM14A, CCAR1, MT-ND5, MLEC, SERBP1, ARF4, PON2, KCTD10, RAVER1, COL16A1, METAP1D, RAB6A, SMC1A, FRG1JP, NOMO3, SF1, PATL1, SSR1, SYNJ1, CTD-2516K3.3, ZHX2, ERICH5
